Organism: Drosophila melanogaster
Source: Gene Ontology annotations
Aspect: biological process
Evidence codes: IDA direct assay; IEA electronic annotation

Genes annotated directly (2):
- Ugalt (UDP-galactose transporter): involved in, IDA PMID:11784306
- frc (fringe connection): involved in, IEA

Shown not to apply (1):
- nac (neuronally altered carbohydrate): involved in, IDA PMID:16344471

GO term: UDP-N-acetylgalactosamine transmembrane transport
The directed movement of UDP-N-acetylgalactosamine into, out of or within a cell, or between cells, by means of some agent such as a transporter or pore. UDP-N-acetylgalactosamine is a substance composed of N-acetylgalactosamine, a common structural unit of oligosaccharides, in glycosidic linkage with uridine diphosphate.
Identifier: GO:0015789
Parent terms: is a pyrimidine nucleotide-sugar transmembrane transport
